Organism: Drosophila melanogaster
Source: Alliance of Genome Resources disease annotations
Evidence codes: IEA electronic annotation

Associated genes (1):
- rg (rugose): implicated via orthology, IEA based on LRBA (Hsa)

Disease: common variable immunodeficiency 8
A common variable immunodeficiency that has material basis in homozygous mutation in the LRBA gene on chromosome 4q31.
Identifier: DOID:0081151
Synonyms: COMBINED IMMUNODEFICIENCY DUE TO LRBA DEFICIENCY; common variable immunodeficiency-8 (CVID8) with autoimmunity; Common Variable Immunodeficiency 8, with Autoimmunity; CVID8; LRBA DEFICIENCY; LRBA-RELATED CONDITION
Parent terms: is a autosomal recessive disease; is a common variable immunodeficiency
